Organism: Homo sapiens
Source: KEA3, PhosphoNetworks.rawKSI library
Content: substrates found on protein microarrays (PhosphoNetworks)

Substrates (62):
MDM2, MAPK7, PDS5A, CTTN, SSBP3, ZDHHC11, PPP1R13L, MLX, PINX1, MDM4, TERF1, TERF2IP, GNA12, PRIM2, CHEK1, BCL3, MDFI, MYRF, EP400, MAGEB6, ENDOD1, ABI2, NOC2L, ERF, AURKC,
NUP35, MBNL3, MTA1, EIF4B, ZHX1, CAMK2A, MAGEA6, PPIE, GATA3, CSRP3, GRK5, CSNK1G2, MT-CO1, FGR, CHGB, HSFY1, CAMKK1, ZYX, MXD1, NOL7, CPTP, UHMK1, PHKG2, SFT2D1, PPP2R1B,
E2F3, SRXN1, HIRIP3, KLHDC4, LIG1, RPA2, GPBP1L1, RET, SRF, OLIG3, OTUD7B, RBM17

Kinase: TNK2 (tyrosine kinase non receptor 2)
